Set: H3K27ac GM12878 hg19
Species: Homo sapiens
Database: Enrichr library ENCODE Histone Modifications 2015
Set type: genes marked by a histone modification in a cell type, from ChIP-seq
Resource: http://genome.ucsc.edu/ENCODE/downloads.html

Genes (2000):
TMEM266, SRP14, LRRFIP1, CYRIB, ZNF773, LGI3, PRMT9, ZEB2, LOC220729, DNAJA1, BSDC1, UQCR10, DENND1C, TAF13, ZNF266, AMMECR1L, TCL1B, ZCCHC8, DYNLT3, LOC100288846, OSR2, DYNLT2B, PET100, CPAP, CKAP2L,
ZNF575, FCHSD1, AP5B1, GPR84, GTSE1, CDH11, CWC15, C2orf68, YAE1, KMT5A, SLC7A6OS, DNAAF9, HECTD1, SYCE2, DDX51, TMPPE, PRR7, TMEM160, ACOT8, HACL1, THAP2, SEH1L, SEC22C, HLA-L, TRAPPC14,
GTSF1, INO80, TBCD, POLR2L, EXOSC4, CCZ1B, ZNF559-ZNF177, KHDRBS3, PGGHG, CASP4, CHUK, VRK3, TMEM39A, C16orf46, HCN2, MSANTD4, SDC3, SLA2, FPGT, AIFM3, SSBP1, PKDCC, LOC399815, ATPAF2, GPALPP1,
VPS45, LENG1, GTF2E1, RNLS, NQO1, URB1-DT, LOC100505648, DPM1, UBR1, IQCE, ZC3H3, CPNE7, FKRP, FRMD8, ERMARD, TRIM4, ZBTB45, FAM43A, LMBRD2, ZNF271P, FPGT-TNNI3K, UBAP1, ZNF623, NAP1L2, METTL8,
SMARCD1, RANGRF, SGCB, PPARG, USP18, SPAG5, ZNF618, SLC29A4, PSMB7, DDX42, TIMM17A, SNX16, TSTD2, PPP4R4, LOC100506844, CRTAP, FUBP3, PRRT1, CCR1, ANKRD17, DPAGT1, NECAP1, RMND5B, LOC100505806, PPP1R26,
LINC02909, FRG1BP, WDR5B, MRPL44, AP5S1, SMARCE1, TRIP13, CBFA2T2, HAUS5, UQCRC2, PRR18, ABHD14B, PFKFB2, ZNF446, TIMELESS, POP5, ZDHHC6, TMEM128, EAF2, SPATA33, B9D1, LEPR, TNFRSF14, FOS, ADRA1B,
NEMP1, PTPDC1, TSPAN7, TMEM80, ZNF333, UPF3A, LOC100132273, TXK, PXN, ECHDC2, DEAF1, UGGT2, KL, RAB27A, G6PD, STX1A, ZNF740, TMEM183A, MCMDC2, RARS2, MYO5A, DUSP8, ABHD11, ZNF248, TMEM208,
COX11, FAM117A, LAT, CEPT1, ZFC3H1, HSD52, STON1-GTF2A1L, GTSE1-DT, SLC19A2, PCBP4, DOCK7, ZNF420, FBXO2, UNC13D, TYK2, PSME3, GPAM, IRS2, LOC284385, NIPAL1, BPGM, ERICH6, SPIRE2, TSNAX-DISC1, ARF4,
TRIM52, LOC144486, ABHD5, IGLON5, TEKT4P2, JOSD1, NYNRIN, AHCTF1, RAC3, SCRN2, MAPKBP1, LRP6, KLHL28, MACROD1, ZNF780A, TMEM50A, ARMCX6, BORCS7, NSMCE3, ATG9A, SF3B2, VTI1A, CDKL3, COXFA4, UBXN11,
MIR148A, TLR6, MIR425, CD276, TNFRSF10A, AP1AR, PPP2R3B, PIP4K2C, LOC728558, ENDOG, TMEM94, CDC23, POLR2J3, LOC441242, PSMC5, TIAL1, TMEM121B, ENTREP3, CACNG4, DNASE1L1, C1GALT1, BUD13, METTL27, COPB2, HSD17B14,
NAT9, SNAPC1, FGGY, MED7, LYSMD4, GFOD2, SPRYD7, SALL1, GNB1L, PEX13, LOC401074, MRPL43, SEC23A, NINJ1, DHX8, SEC61G, IDH3G, RNU6ATAC, KAZALD1, TMTC2, CASS4, VCAM1, ACBD4, RND2, FAIM2,
GATA5, TMSB15A, PPOX, OGFOD1, TULP3, SRRT, GNG11, FAM50B, PITPNB, CHML, TTC8, SLC71A2, TERF1, TTC22, ANKHD1, ZNF619, MRPS26, CAMSAP2, CAMK2B, TRAPPC13, LOC100505702, POLR2J, WASHC2EP, METTL4, LSM14B,
RBM10, DOCK6, EFCAB7, TTC21B, HEATR5A, UNK, TXNDC17, ELOC, EXOSC2, CEP57L1, TUBA1C, FAM156A, CARMIL1, LOC648987, RTL4, LINC00515, SHISA9, WNK3, ABCB7, ZNF461, MAGOH, MTIF2, THOC6, SLC18A2, ZNF263,
H2BC21, TELO2, NAPA, CBR1, PARP16, DPYSL4, SELENON, DLK1, NDUFB3, LRP11, DVL2, CEP20, LYPLA2, PRDM10, DCLK2, METTL23, MGAT4A, SOX11, SNORD4B, PQBP1, TRMT61B, CIAO2A, TTC21A, ANKZF1, ZNF22-AS1,
RAB2B, GPR12, H4C3, ANKRD52, SCAMP1, RNF19B, N4BP2, SNORD46, RPS12, MAD2L1BP, AGAP2, ALDH4A1, TDP2, IMMP1L, POFUT2, MRM1, UBXN8, VWA8, IGF2BP2, LOC100133957, ZMYND19, BCL2L13, TRAF2, HRH3, SBNO2,
SLC35E2B, GAL3ST4, HARS2, MRM3, TRIP4, TFAM, BTBD6, BPNT1, DNAJC27, EDC3, TLR9, GNPDA1, MAP6D1, SAA2, SOAT2, ICA1L, HEMK1, MAFK, LOC100507589, DIDO1, PFDN1, PLOD1, ZNF805, MRPL12, RAC1,
DCTN5, ZCCHC17, LOC100288069, UBLCP1, TESK1, ACOT4, MIR129-1, DPY30, RPP25L, GARIN2, LIMCH1, PODXL, FMO4, RFWD3, OASL, ZNF784, ERCC6L2-AS1, EID3, JAZF1, CMPK2, ANAPC7, EXTL3, NEDD4L, CASP8AP2, ERVK13-1,
DEDD, MIR4784, EMC1, HDDC3, BBS1, KCNIP4, RBBP4, NUP155, LOC148413, ZFHX2, CWC25, LOC100130298, FKTN, CD2BP2, AP1G1, EIF3H, LOC283663, SYS1-DBNDD2, TMEM169, RYK, TRIAP1, METTL13, KIF27, IDH3B, TNFSF4,
CLASP2, S1PR4, R3HDM4, CCT7, FAM24B-CUZD1, KIAA1755, PGAM5, NSMCE1, FAM161B, SLC9A9, IBTK, ORC3, ECH1, MACO1, RRN3, PALB2, MCAT, ASCC2, PCYT1A, IL12A, SMIM12, KCTD5, PLA2G12A, ZNG1C, TSPAN31,
MRPL30, ZDHHC8, TMED1, ZNHIT1, ZNF514, PIAS4, SELENOO, EXO5, CLCN5, FAM86C1P, NANP, PRKD2, LOC283856, RELA, RTTN, GPS2, RFX4, ZNF626, TUBGCP4, RIPK3, MIR210HG, LOC439994, NAT10, DNAJA3, APIP,
TAF1A, CDK5RAP1, STRADA, CLCN7, EEF1AKMT2, TMEM129, FLYWCH2, ZNF442, SKIL, TP53BP1, SHB, VEZF1, PTPRT, SSH2, LOC100125556, SUZ12, SUSD1, LOC100133612, STX4, CEP41, MRPS14, KBTBD11, TOX2, PDSS2, GBP6,
CALCOCO1, MIR1234, PGBD2, ACOX3, CEACAM21, CD101, PSMG3, RPS28, CAMSAP1, TIMP2, VPS37A, USP35, INHBB, LGALS8-AS1, CES2, AGAP11, LRIF1, HNRNPUL2-BSCL2, ZBED8L, ZYX, COX4I1, PIMREG, DDX19A, LOC145474, RAB1B,
ZNF792, CMTM8, MIR4774, CEMIP2, FIRRM, DNAJC28, ALOX15P1, PPME1, ZNF696, DZIP3, WDR31, ZNF83, ZDHHC3, TCTN2, RBM25, ZNF346, TMEM244, INTS14, LPGAT1, ZNF653, ARPC3, TAF7, EDF1, RANGAP1, CCND3,
TWNK, CEP44, CHRNA7, GAA, PRKAG1, ASPSCR1, EPHA1, ZNF813, RWDD2A, KNDC1, SNF8, STRIP1, SOCS5, PGLS, VIRMA, CPLANE2, ACAD9, FAM24B, TRMO, LOC139201, MRPL9, ACAT2, POLR1G, SPTLC1, NUDT6,
LINC00526, CTSD, BUB3, HDAC1, NSMCE2, PREP, ZNF829, IARS1, LOC257396, TADA2A, C18ORF21, MIR3610, RRP15, GTPBP4, TEDC2, EDDM3B, HTR2B, WNT6, C11orf65, MROCKI, RAB20, UQCR11, TOMM40, BTD, NPM3,
GSG1L, GNS, SCUBE2, MSANTD3, CDCA3, ST8SIA1, DRD2, WIPF2, PYCR1, MIR4479, TACC3, PDGFC, ASAH2B, FLT4, SEPTIN7P2, COQ10A, NAA80, MTRF1L, DELE1, BTN3A2, ADAMTS6, C8orf82, XXYLT1, CLASP1, RAD21,
ING4, MRPL55, MSH6, LOC144571, SDR39U1, GOT1, PBLD, HCG25, MARCKS, CADM4, ATP23, CFAP68, RARG, SNX30, KCNH2, DMXL2, TMEM205, MTFR2, LOC285540, SRSF6, RNF216, TMEM167A, BCAR3, CCDC34, CCDC174,
LINC01465, CARD8-AS1, KHDC4, WDR18, NGDN, PLA2G15, SKP2, CDH23, NOP56, LYAR, PRIM2, WASHC5, YPEL3, TESK2, SNORD58C, CACNA1B, NOM1, HLA-DRB5, GAL3ST3, FBXO10, FGF14-IT1, DIS3L2, TMEFF1, KLHDC4, ZNF142,
SRSF11, TTLL12, TSC1, TSNAX, PXT1, CCDC82, PABPC1L, RECQL, ELN, NOL11, SPG21, TSFM, LAGE3, PPIL3, DNTTIP2, TNFRSF10A-DT, PCARE, PMS1, TXNIP, C19orf44, SLC25A4, TNFRSF4, LIMS1, SSC5D, HYAL3,
PKIG, NEUROG2, DBN1, SHISA3, DORIP1, XRCC4, DTWD1, NFYB, ZNF582, HARS1, GIPC1, P2RY1, SCML1, KDM4D, NUDT17, SAP30BP, DNAH7, PLOD3, NENF, MMAB, CMC1, LOC100507053, VANGL2, LSAMP, RIOK2,
CLEC2L, RAD51AP2, NAPSA, LDOC1, RNFT1, LAX1, PYROXD2, DCHS1, TMEM38A, NOTCH1, DTNB, ELMOD3, LRRC40, VEZT, MAPK11, CCK, GLB1L2, RPS6KB1, PCID2, POLR3K, POLE, GALNT13, MIS18A, MOSPD3, IST1,
TRIM44, RIPOR1, GNAZ, RNF26, MSI2, LOC100131067, TLR1, CD63, LOC100270746, IFT70A, SLC26A2, ANKRD13B, IPO13, CCL5, EARS2, CUL4A, HEATR5B, TIMM22, MRPL2, RSPRY1, THAP5, CCND1, SACK1G, TM9SF3, GGCX,
EME1, NCKAP5L, WIZ, DMAC2L, TOP3A, MAF1, LRRIQ3, INF2, CISD2, SYS1, GARIN5A, USP32, RBM24, AP2A1, MPPE1, SNORA13, WDR89, LOC100288842, ACVR2A, ATP6V1E1, ZNF491, ZNF890P, BRIX1, REXO1, FAM174B,
PARD6G, RAB11FIP4, KHSRP, STAC2, NVL, FLAD1, ATF6, THADA, RBM42, GTPBP2, CDK5RAP2, ZNF433, ZNF568, PTGS1, STK11IP, MAFA, DNAJC4, SEMA5A, BDNF-AS, SIVA1, ZNF174, GPR137B, NR1H2, TMEM183BP, PLRG1,
BCKDK, ZNF133, NUP93, MICU3, USP28, GEN1, TARS2, SSX2IP, NT5C3B, TLNRD1, H1-1, ZBTB3, MRPS18A, RBM8A, MED26, ANKRD16, ATG10, FLNC, ARL15, PKN1, RASGRP2, PLXND1, PECR, MOAP1, RNF32,
RANBP2, SDC4, B9D2, NFIL3, HSD11B2, BTG4, SP140L, C19orf12, MKS1, EIF3B, AHSA1, MRPL45P2, NOL9, XYLT1, SLFN12L, GSTT1, FHOD3, TRAPPC8, CARD9, LSM1, ZNF496, SLC35A2, STK36, LINC02913, H2AC17,
AHCYL2, WNK1, THEM6, AXDND1, EIF3L, DDR2, CLSTN3, CCR8, KCTD20, IL5RA, CHMP6, ADAT2, ZNF155, PNKD, SHC2, ARHGEF7, BIRC2, EBI3, SOWAHB, CEP162, VPS28, CMSS1, UAP1L1, TMEM25, TAF3,
ZNG1E, RNU11, MVB12B, GSTA4, SCARNA13, BMI1, TRIM37, CD300A, KANK2, LOC100505666, MIR132, NARF, CRY2, GSTM4, MAPK8IP2, GPRC5B, ZSCAN30, OVOL1, MIR4312, FARS2, GART, STARD10, EIF3I, HDHD2, PYGO2,
TMEM185B, BCS1L, CUL9, MFAP1, LZTR1, ELOVL4, RBPMS2, LINC00240, CCRL2, MRE11, LOC100127983, B4GALT2, CD19, LOC647979, TRMT6, SP2, USP51, MPPED1, LOC400604, ENPP1, ABRAXAS1, THYN1, SLC22A5, BLM, SBF1,
CPD, SMC6, CEP19, PLXNA3, GATB, SPTAN1, COX10, TCEA2, R3HCC1L, COPZ2, TMEM8B, LOC100130855, LOC386758, IL13RA1, ZFAT, OLAH, USF3, ZNF438, DEPDC5, SLC71A3P, EXOSC1, ATP1B1, FANCE, CNOT9, NBEAL1,
LTN1, LOC645513, EPB41L5, EXOSC7, ZDHHC13, SPRYD3, AHI1-DT, FAM53A, EIF3F, NUCB2, PLEKHA7, ZNF300, KCNJ8, DNAJC30, P3H1, TAOK1, SLC9B1, VPS16, TMEM14A, VPS26C, CHRNA4, AFF3, HP1BP3, HEXA, MIR4482,
NUP88, PITPNM3, LOC100506023, RCBTB1, MRPL27, ARSK, UBE2D4, GPSM1, SLC29A3, GOLT1B, MRTO4, CEP83, ZNF180, SNORC, EGR3, PLCD3, CYGB, HSPA4, SPATA7, NOP16, GPN3, BABAM1, GMDS, C1orf174, MINDY2,
RPL32P3, PEX7, ZSCAN22, TRERF1, LINC00426, ZNF684, ZNF35, CRELD1, ZKSCAN7, C14orf132, DDX59, GARRE1, CACNA2D2, PI4KA, ELMO2, DHRS11, SMYD4, HSD17B7P2, NECAB3, AMDHD2, TMEM126A, ZDHHC5, MAML1, NTN1, THOC5,
SCN8A, TMEM234, ARHGAP8, NFIC, ZNF664-FAM101A, ZNF664, IRGQ, ZNF8, ANXA2R, TAF2, ZBTB5, ZNF16, GTPBP10, RSL1D1, SETD4, PPP2R3C, ELP2, ZNF564, WASH2P, MRPS12, PRMT7, RIN3, TBL2, DYNC1LI1, WDR1, MITD1,
ASH2L, CPSF7, CPLX3, SPAG7, ZNF48, TMEM267, MEAF6, ATG2B, RMI1, ZFP28, TRMT5, RIT1, WDR55, MPST, AASDHPPT, PRMT5, PSIP1, NUP107, FIG4, BBLN, BTN3A1, HNRNPUL2, NCAM2, MCM5, TSPYL4,
GRIPAP1, ARB2BP, SMPD1, STAG3L4, CASP10, SLC35A3, DHX35, ZNF10, WDR48, SLC18B1, SEPTIN3, SH3PXD2B, DEMA1, PMS2P3, DOCK8, CDIN1, C2CD3, FTL, CDC14A, YIF1B, RHOV, ZNF234, CIRSR, ARHGAP22, SLC68A1,
SNORD110, LINC00612, TBCE, CDKN2A, ACTR3, ADGRB2, PPCS, ARL16, ZMYM1, SANBR, DOLK, NDUFA2, POLR2I, TINF2, ZNF141, C1orf74, GFRA3, TSC22D2, TRIP11, RPA1, TRIM6-TRIM34, TTC7B, LOC100132774, CCDC13, THAP7-AS1,
DNAL4, LOC100506083, VPS13B, SRPK2, DNAJB9, ZNF605, C1GALT1C1, ANK1, RETSAT, COA1, THRAP3, EFHD1, LOC100287042, IFT172, TIGD4, LOC100129961, MAP3K13, GATC, GSTCD, MRRF, NMT2, RIMOC1, POLR3G, INTS4, TUFM,
LOC100128822, ZNF749, C9orf78, GABRD, IFT22, SNORA27, ADCY1, LOC401980, SAXO6, LOC100134713, TMEM39B, PLAG1, TAF6L, ZHX1-C8orf76, LOC100505738, SEPHS1, ZNF562, RPS3A, CCDC110, FRA10AC1, ALDH3A2, NIBAN3, METTL26, SF3B3, TAFA5,
SLC35E1, MRPL45, SHPRH, ZCCHC4, CCDC15, ODF2L, ARL10, SAT1, COMMD10, RSAD1, C11ORF48, HENMT1, ZNF639, DPY19L4, HLA-H, ZMYM4, PRPF4, MRI1, KCNB1, BRD9, EMC4, MMD2, ONECUT2, ARHGAP12, SENP2,
SH3BP4, ABCD3, ATP6V1C1, ARID4A, MRPL20, NSMF, RBM34, MMRN1, TOP6BL, SAP30L-AS1, LOC285074, SPAG16, MIR4322, ZNF574, SPIDR, ETF1, PISD, FUZ, SLC27A4, KCNQ1OT1, POP4, MGC45800, KBTBD6, ZFP69B, ADCK5,
LOC92249, RSPH3, MRPL1, OSBP2, SUPT3H, ZFYVE9, PARP3, LOC100132707, TMA7, GPA33, KIF14, NUDT8, SDHC, SLC35F1, LAMA5, LRWD1, NHERF2, COQ8B, FOXP1, COX5B, UBN2, CDK11B, NDUFA6, BMS1P4, THSD1P1,
PIM2, TSLIG2, RAPH1, GBGT1, STC2, NOP53, TMEM44, TAF9B, NSA2, PAK1IP1, TTC27, WASHC2A, PSMD13, ALX3, BPHL, RND1, MIR3184, PC, NANOS1, PEX12, ZNF426, MAP4K4, SMIM20, LY6S-AS1, ABT1,
ZFP64, ANXA4, FNDC11, SLC66A3, THAP12, USP45, STRIP2, BHLHE41, HELZ, QTRT2, PACRGL, CAMK2N2, ANKRD28, CCDC62, CPSF4, CUTC, PANX2, SNORA80B, RASSF7, PICK1, AARS1, CLMN, SHISAL2A, MED1, SHISA5,
GALNT11, AHI1, PIGX, LY6H, LOC100506368, MVD, TMEM216, KCTD2, MTG2, SLC19A1, MOB1A, SHPK, CRYZL1, IFT56, ZNF132, XKR8, FBXO22, GUCD1, JOSD2, CATSPERE, TMEM176A, PREPL, ERBB2, CCDC6, ZNF566,
ARHGAP42, BORA, SYDE1, IAH1, CTDSPL, LRRC10B, NAA40, AK9, SLC35E3, TMEM68, FCF1, LINC02694, UBE3D, ZZZ3, TAF8, POMP, NEK9, MDN1, HOXB4, PDE9A, MIR3655, DDX31, PTRH1, PLXDC1, NKG7,
HGS, TSEN34, C3orf62, SEPSECS, ZSCAN25, MZT1, ZBTB47, VCL, KCNK3, TUT1, CD46, SERPINE2, LOC100507564, CAMKMT, SLAMF8, ZNF614, DTX3, ZNF548, LTB4R, JMJD6, CALCRL, CRELD2, TTC23L, SPAST, TSPAN17,
SLC67A2, SLC35B1, LOC148189, CDCA4, ADPRM, EMB, HOATZ, AURKA, SHANK3, LETM1, LOC728024, GAN, SUGP2, MAU2, NXT1, POLR3C, DTL, NXF1, KIAA1958, FZD5, PHF10, LOC100859930, MCRIP1, CDK11A, ZNF45,
RANBP6, APPL2, BCAS2, MRTFB, CCDC38, MTMR2, CAST, ZWINT, FAM120AOS, C8orf33, HSD17B11, ZNF302, ZNF260, NUP188, NAA60, MYO1D, HMOX1, RASA1, NUP133, MYO9A, SNAPC2, LOC100288911, CNOT7, KYAT3, CELF3,
NUCLEOLIN, RINL, LOC643770, LOC100272217, NDUFA7, PTOV1, CSTF2, MCCC2, SETBP1, MBLAC1, MIR330, ATG3, THOC7, ABAT, SYNDIG1L, CSTF1, WNT3A, EIF2B2, MIR3175, CD28, PAF1, SCRN3, MTHFSD, LRRC57, NKAPL,
PDCD2L, CEP170B, CST3, MIR3662, COPS2, COL6A1, AFAP1L1, WRN, ZNF846, ACKR3, NOL10, POU3F3, ULK3, THAP8, HNRNPK, POM121C, IGSF8, SAMM50, TUBG2, EMD, SUPT5H, TMX4, STAT3, CD151, LOC391322,
NTPCR, GRAMD1A, IGSF21, COQ9, ZNF57, VPS50, TMEM127, TOB2P1, ANAPC1, ZSCAN31, TTYH1, MTF1, IK, PRR14, RRP36, ACAD10, LOC729852, GKAP1, FCSK, GLMN, CWF19L1, JUN, GPATCH2, TSHZ3, TMEM230,
LINC00954, PSMA3, ZNF397, ZNF527, GIT1, RCN1, HCG11, INKA2, RAD9A, MYLK-AS1, ARFGEF3, GORASP1, UQCC2, GRM2, RNF11, SNAP25, NHLRC4, SSTR5, THAP10, RGS11, ARID4B, BORCS7-ASMT, MLKL, AFG2A, AP1M1,
UBA6, LOC283481, NOD2, EEF1A2, TMUB2, MRPS23, NAXE, APLP2, ZNF134, SLC38A10, HPCAL1, KIF13A, RWDD4, MLLT10P1, POLG2, CCDC24, TJP1, WDR5, SPTBN1, AIFM1, ENAH, MIR4754, DDX12P, CIAO2B, GRHL1,
NUP205, NUP43, HTATSF1, PDXDC2P, SAA2-SAA4, TNFRSF12A, POLR1C, ZNF780B, CCDC121, HMBOX1, EEFSEC, ADGRG2, WASHC2C, CCNQ, PRTFDC1, ZNF785, ZFYVE26, LOC339290, ATP6V1B1, EFHC1, TRAPPC11, PABIR1, TRNP1, TIMM44, CPTP,
ANKRD26, PHRF1, ARMCX4, ESRRA, IFT88, HAUS2, OSBPL7, CCNL2, DUS4L, KCNA5, CHIC1, RIMKLB, ENDOD1, SKA3, GTF2F1, STK16, EXT1, KIAA1586, KCNK13, PCED1A, TOP2B, ATXN1, TOMM6, ECD, BARX1,
PLEKHM1P1, AIF1L, SMYD3, BSCL2, MNT, RAB11FIP5, VPS33A, GAB3, TEAD4, TOX4, RAB36, PHLDA2, MXD3, TMEM161B, LOC731223, FBXL6, PCYT2, FGF18, TMEM179B, ZNF544, SAP18, PRORSD1P, CCNYL1, AREL1, DIRAS1,
SACK1H, MBTPS1, LINC00852, BTF3L4, GSDMD, SNAPC5, SYNPO, ZNF777, RNASEH2A, TAF10, PLGRKT, NXPE3, FBXL20, FGFR4, TIGAR, LBX2, NAPRT, GFM2, ZNF286A, SHARPIN, CTNS, CISH, POU4F2, SLC38A9, RUSC1-AS1,
MAP1A, SGMS1, IWS1, SMAD5, RPS6KB2, ZNF227, POLA1, ASF1B, HEXA-AS1, SCNM1, H4C6, DNER, RPS25, TAL2, GPR173, AMACR, RINT1, TENT4A, GLUL, UBE2G2, RHEX, ZBTB49, SURF6, DUS2, DPP7,
DISP1, ANKRD10, FBXO48, RUSC1, SMIM26, ARMH1, SHROOM2, LSR, RHEBL1, SEPTIN7P9, LOC728752, SMURF2, ZNF573, POLE4, EMC7, ATAD3B, PIKFYVE, TTI2, METTL1, FBLL1, ESR2, FZR1, MIA3, TNRC6B, PBX1,
CNKSR2, ADIPOR2, PLPP1, UPF2, LOC100128573, GOLGA1, KMT5B, VTA1, CCDC138, RPAP2, TARBP2, NDC80, AGRN, SF3B6, LYSMD1, TBL3, LOC641298, FBXO45, RNF212, SNX24, ZSWIM3, CYRIA, SLC6A8, ARL2BP, KLHDC1,
PALM, SLC38A6, RPUSD1, PPARA, LOC728613, BTBD2, SH3BGRL3, JPH3, HMGCL, MOCS2, C2CD4C, GIMAP8, CABLES2, ZNF565, KCNJ11, SH2D2A, COBL, KIF1B, SLC9A6, ZNF524, SLC38A3, TTK, ZNF778, CSAD, ZNF615,
WIPF1, LOC158572, B3GNT1, P2RY11, CENPBD1P, SNORD68, DKFZP434A062, RFK, AKR1E2, LMTK1, TYMSOS, EHHADH, DNAJB4, DXO, ACTR5, DHX38, DCBLD2, LOC145216, RNF32-DT, CDC27, TLK2, ZNF517, SAMD4A, RITA1, MAP3K7,
FAM114A1, RNF123, PSMG3-AS1, POLR1H, ZSCAN9, RBMX2, UNCX, CSTF2T, ITGB3BP, LINC00471, URGCP, NDUFB11, WNT7A, ADARB1, FMO5, ANKHD1-EIF4EBP3, AEBP1, NMB, RNGTT, PASK, MLXIP, PCBD2, DIAPH3, C22orf39, SNORD45A,
SLC52A2, SRP68, FBXL19-AS1, FAM86EP, LOC253039, COPE, EPAS1, SF3B5, SPIRE1, KLHL6, UMODL1, GOLGA8B, KCTD10, RECQL5, ADH5, POLR3A, LINC00235, ZNHIT3, SEPTIN8, RBBP5, MST1R, SNORD26, MAPKAPK3, EXOSC3, TSR3,
SDHAP3, LOC100271836, MCM8, UCHL3, UQCC3, ALPL, NUDT21, ARID3A, FOXC1, INTS12, TRAPPC2L, COL18A1, CYP7B1, LIN7C, SYF2, SLC17A5, HS3ST6, QPCTL, RALGAPB, PWP1, NUFIP1, TVP23B, UBL5, KCTD11, PRDX6,
FSTL3, RAMAC, SUOX, SOX18, ZBTB10, ARL1, USP20, IL17A, FAF2, ZNF721, POP7, TUBB4B, MAP3K9, SPEM2, SPNS1, LMAN2L, UBXN1, SUPT6H, FAN1, CDC26, DCTPP1, ATP6AP2, RNF215, BTN3A3, PPP2R5D,
RBM7, TRIB2, CD9, TRIM68, SIRT5, SENP7, RNF20, NTF3, FAM13A, CHST9, ISCA2, VSTM2L, ZNF837, PTPRR, FBXW2, RBMXL1, RASA4, DERL3, SPATA32, MRPS11, RGMA, TBC1D16, MOSPD1, RAD1, LOC100131089,
SNAPIN, L3MBTL4, LANCL1, ZNF620, LOC100505894, RPS6KA4, ARMC6, CRYBB2P1, POLR2K, XPR1, PATJ, BUD23, RNF181, CEP78, ZNF382, PDGFA, SMIM15, DNASE1L3, PIGU, STXBP4, LRRC75A, AGO3, TIPE1, FAM149B1, DTX3L,
GNB3, MIF4GD, C19orf25, BRAP, AKAP10, C12orf42, RAD51, SAPCD2, STAP1, KBTBD3, MGST3, CYP4V2, IPCEF1, LYRM7, IFI6, TRIM32, PCED1B, ROCK1P1, ESYT1, CCDC28A, RXRA, EML6, CACNA1A, QRSL1
